Phenotype: Expressive aphasia
Species: Homo sapiens
Database: Human Phenotype Ontology gene annotations
Description: Impairment of expressive language and relative preservation of receptive language abilities. That is, the patient understands language (speech, writing) but cannot express it.
Identifier: HP:0002427
Synonyms: Broca's aphasia; Loss of expressive speech; Motor aphasia; Non-fluent aphasia
Parent terms: is a Aphasia

Genes with this phenotype in their diseases (13):
- CHMP2B (charged multivesicular body protein 2B): Progressive non-fluent aphasia (ORPHA:100070, occasional)
- DEPDC5 (DEP domain containing 5, GATOR1 subcomplex subunit): Familial focal epilepsy with variable foci (ORPHA:98820, occasional)
- FA2H (fatty acid 2-hydroxylase): Fatty acid hydroxylase-associated neurodegeneration (ORPHA:329308, frequent)
- GJB1 (gap junction protein beta 1): Charcot-Marie-Tooth disease X-linked dominant 1 (OMIM:302800)
- GRN (granulin precursor): Progressive non-fluent aphasia (ORPHA:100070, occasional)
- MAPT (microtubule associated protein tau): Progressive non-fluent aphasia (ORPHA:100070, occasional)
- NPRL2 (NPR2 like, GATOR1 complex subunit): Familial focal epilepsy with variable foci (ORPHA:98820, occasional)
- NPRL3 (NPR3 like, GATOR1 complex subunit): Familial focal epilepsy with variable foci (ORPHA:98820, occasional)
- PSEN1 (presenilin 1): Progressive non-fluent aphasia (ORPHA:100070, occasional)
- SCN3A (sodium voltage-gated channel alpha subunit 3): Familial focal epilepsy with variable foci (ORPHA:98820, occasional)
- TMEM106B (transmembrane protein 106B): Progressive non-fluent aphasia (ORPHA:100070, occasional)
- TREM2 (triggering receptor expressed on myeloid cells 2): Progressive non-fluent aphasia (ORPHA:100070, occasional)
- VCP (valosin containing protein): Progressive non-fluent aphasia (ORPHA:100070, occasional)
